microRNA set: chr20 8835170 8883983
Species: Gallus gallus
Database: miEAA, miRBase Cluster precursor

microRNAs (3):
gga-mir-124a-2, gga-mir-12242, gga-mir-1746
